Organism: Rattus norvegicus
Source: Gene Ontology annotations
Aspect: biological process
Evidence codes: IBA biological aspect of ancestor; IDA direct assay; IEA electronic annotation; IMP mutant phenotype; ISO sequence orthology; ISS sequence or structural similarity

Genes annotated directly (11):
- Acad8 (acyl-CoA dehydrogenase family, member 8): involved in, ISO
- Aldh6a1 (aldehyde dehydrogenase 6 family, member A1): involved in, IDA PMID:2768248; IBA; IEA; ISO
- Bcat1 (branched chain amino acid transaminase 1): involved in, IBA; ISO
- Bcat2 (branched chain amino acid transaminase 2): involved in, IBA; ISO
- Bckdha (branched chain keto acid dehydrogenase E1 subunit alpha): involved in, ISO
- Bckdhb (branched chain keto acid dehydrogenase E1 subunit beta): involved in, ISO
- Bckdk (branched chain ketoacid dehydrogenase kinase): involved in, IMP PMID:27472223
- Dbt (dihydrolipoamide branched chain transacylase E2): involved in, IEA; ISO
- Echs1 (enoyl-CoA hydratase, short chain 1): involved in, IEA; ISO
- Hibadh (3-hydroxyisobutyrate dehydrogenase): involved in, ISS; IBA; IEA; ISO
- Hibch (3-hydroxyisobutyryl-CoA hydrolase): involved in, IBA; IEA; ISO

GO term: L-valine catabolic process
The chemical reactions and pathways resulting in the breakdown of L-valine.
Identifier: GO:0006574
Synonyms: valine breakdown; valine catabolism; valine degradation
Parent terms: is a branched-chain amino acid catabolic process; is a proteinogenic amino acid catabolic process
